Organism: Mus musculus
Source: Gene Ontology annotations
Aspect: molecular function
Evidence codes: IDA direct assay; IEA electronic annotation; IPI physical interaction; ISO sequence orthology

Genes annotated directly (3):
- Adipor1: enables, IPI with Adipoq (has input Adipoq) PMID:12802337; IEA; ISO
- Adipor2: enables, IPI with Adipoq (has input Adipoq) PMID:12802337; IEA; ISO
- Cdh13 (cadherin 13): enables, IDA PMID:15210937

GO term: adiponectin binding
Binding to adiponectin, a protein hormone produced by adipose tissue that modulates a number of metabolic processes, including glucose regulation and fatty acid catabolism.
Identifier: GO:0055100
Parent terms: is a protein binding; is a hormone binding
